Phenotype: head kidney
Species: Danio rerio
Database: ZFIN single-gene phenotypes, by affected structure or process
Description: The zebrafish head kidney consists of fused bilateral lobes located in the anterior part of the kidney.  It is analogous to the mammalian bone marrow and the primary site of definitive hematopoiesis.
Identifier: ZFA:0000669
Synonyms: anterior kidney; kidney marrow
Parent terms: is a compound organ; part of kidney; part of endocrine system; part of hematopoietic system
Child terms with annotated genes: interrenal gland (12)
Aspect: zebrafish anatomy

Genes whose perturbation gives this phenotype (44):
- asxl1 (ASXL transcriptional regulator 1): (neutrophil decreased amount) asxl1<sm19/sm19> (AB) ZDB-PUB-210124-2; (neutrophil increased amount) asxl1<sm19/sm19> (AB) ZDB-PUB-210124-2; (erythroid lineage cell decreased amount) asxl1<zdf34/+> ZDB-PUB-190509-2; 8 more
- atrx (ATRX chromatin remodeler): (increased amount) atrx<zdf36/zdf36>; la781Tg ZDB-PUB-190411-8
- bcas2 (BCAS2 pre-mRNA processing factor): (erythroid lineage cell decreased distribution) bcas2<hzu11/hzu11> (AB) ZDB-PUB-181130-2
- camk2g1 (calcium/calmodulin dependent protein kinase II gamma 1): (morphology) WIK/AB + CRISPR1-camk2g1 + CRISPR5-camk2g1 + CRISPR6-camk2g1 + CRISPR7-camk2g1 ZDB-PUB-200403-52
- cbl (Cbl proto-oncogene): (increased amount) cbl<rj32/rj32> (TU) ZDB-PUB-150625-8; (myeloid cell increased amount) cbl<rj32/rj32> (TU) ZDB-PUB-150625-8; (increased amount) cbl<rj32/+> + MO1-cbl (TU) ZDB-PUB-150625-8; 2 more
- csf1ra (colony stimulating factor 1 receptor, a): (embryonic blood vessel endothelial progenitor cell increased amount) csf1ra<t36ui/t36ui> ZDB-PUB-220104-25
- csf1rb (colony stimulating factor 1 receptor, b): (granulocyte increased amount) csf1rb<re01/re01> ZDB-PUB-220104-25; (macrophage decreased amount) csf1rb<re01/re01> ZDB-PUB-220104-25; (common myeloid progenitor decreased amount) csf1rb<re01/re01>; i114Tg/i114Tg ZDB-PUB-220104-25; 3 more
- csf3r (colony stimulating factor 3 receptor): (myeloid cell decreased amount) WT + CRISPR1-csf3r + CRISPR2-csf3r ZDB-PUB-170311-3; (common myeloid progenitor decreased amount) csf3r<mdu27/mdu27>; i114Tg ZDB-PUB-230128-1; (lymphocyte decreased amount) csf3r<mdu27/mdu27>; i114Tg ZDB-PUB-230128-1; 1 more
- dhx58 (DExH-box helicase 58): (decreased amount) dhx58<ihbybz001/ihbybz001> (AB) ZDB-PUB-220820-6
- dnmt1 (DNA methyltransferase 1): (decreased amount) dnmt1<t25501/t25501> ZDB-PUB-200626-19; (absent) dnmt1<t25501/t25501> ZDB-PUB-200626-19
- dnmt3bb.1 (DNA methyltransferase 3 beta, tandem duplicate b.1): (hematopoietic cell decreased amount) dnmt3bb.1<y258/y258> ZDB-PUB-160128-4
- flt3 (fms related receptor tyrosine kinase 3): (decreased amount) TU + MO1-flt3 ZDB-PUB-150625-8
- foxn1 (forkhead box N1): (increased amount) foxn1<ioz112/ioz112> ZDB-PUB-200822-23; (decreased amount) foxn1<ioz112/ioz112> ZDB-PUB-200822-23; (lymphocyte decreased amount) foxn1<ioz112/ioz112> ZDB-PUB-200822-23
- foxp3a (forkhead box P3a): (myeloid cell decreased amount) foxp3a<um253/+>; foxp3a<um252/+> (AB) ZDB-PUB-171028-22; (lymphocyte increased amount) foxp3a<um253/+>; foxp3a<um252/+> (AB) ZDB-PUB-171028-22; (decreased amount) foxp3a<um252/um252> (AB) ZDB-PUB-171028-22; 4 more
- gfi1aa (growth factor independent 1A transcription repressor a): (decreased amount) gfi1aa<qmc551Gt/qmc551Gt> ZDB-PUB-160721-5; (common myeloid progenitor increased amount) gfi1aa<szy5/szy5>; i114Tg/i114Tg ZDB-PUB-210811-9; (myeloid cell increased amount) gfi1aa<szy5/szy5>; i114Tg/i114Tg ZDB-PUB-210811-9
- gp9 (glycoprotein IX platelet): (hematopoietic stem cell increased amount) gp9<sm17/sm17>; la2Tg ZDB-PUB-210820-1; (thromboblast increased amount) gp9<sm17/sm17>; la2Tg ZDB-PUB-210820-1; (hematopoietic multipotent progenitor cell increased amount) gp9<sm17/sm17>; la2Tg ZDB-PUB-210820-1
- gpr183a (G protein-coupled receptor 183a): (decreased size) gpr183a<ioz9/ioz9> (AB/TU) ZDB-PUB-170214-118; (cell decreased amount) gpr183a<ioz9/ioz9> (AB/TU) ZDB-PUB-170214-118
- hlk: (lymphocyte increased amount) hlk<dz102/+>; cz2Tg/cz2Tg (WIK) ZDB-PUB-090616-53; (erythroid lineage cell decreased amount) hlk<dz102/+>; cz2Tg/cz2Tg (WIK) ZDB-PUB-090616-53; (myeloid lineage restricted progenitor cell decreased amount) hlk<dz102/+>; cz2Tg/cz2Tg (WIK) ZDB-PUB-090616-53; 2 more
- il7r (interleukin 7 receptor): (V(D)J recombination decreased process quality) il7r<t21380/t21380> ZDB-PUB-191212-33
- irf2bp2b (interferon regulatory factor 2 binding protein 2b): (monocyte increased amount) irf2bp2b<zf3145/zf3145> ZDB-PUB-190528-1; (granulocyte decreased amount) irf2bp2b<zf3145/zf3145> ZDB-PUB-190528-1; (neutrophil decreased amount) irf2bp2b<zf3145/zf3145>; rj30Tg ZDB-PUB-190528-1
- lpar3 (lysophosphatidic acid receptor 3): (hematopoietic stem cell decreased amount) lpar3<cy52/cy52> ZDB-PUB-191114-10
- ltv1 (LTV1 ribosome biogenesis factor): (hematopoietic stem cell decreased amount) ltv1<swu54/swu54> (TU) ZDB-PUB-211026-10; (hematopoietic multipotent progenitor cell decreased amount) ltv1<swu54/swu54> (TU) ZDB-PUB-211026-10; (decreased distribution) ltv1<swu54/swu54> (TU) ZDB-PUB-211026-10
- mafbb (v-maf avian musculoaponeurotic fibrosarcoma oncogene homolog Bb): (myeloid cell increased amount) mafbb<zf3556/zf3556> (AB) ZDB-PUB-210407-42; (monocyte increased amount) mafbb<zf3556/zf3556> (AB) ZDB-PUB-210407-42
- mir142a (microRNA 142a): (decreased volume) mir142a<ioz13/ioz13> ZDB-PUB-170214-237
- mpl (MPL proto-oncogene, thrombopoietin receptor): (thrombocyte decreased amount) mpl<sm10/sm10>; la2Tg ZDB-PUB-161105-10; (decreased amount) mpl<sm10/sm10> (AB) ZDB-PUB-161105-10; (hematopoietic multipotent progenitor cell decreased amount) mpl<sm10/sm10>; la2Tg ZDB-PUB-161105-10
- myb (MYB proto-oncogene, transcription factor): (lacks parts or has fewer parts of type hematopoietic multipotent progenitor cell) myb<t25127/t25127> ZDB-PUB-100910-45; (blood cell decreased amount) myb<t25127/t25127>; fr101Tg ZDB-PUB-130309-14; (has fewer parts of type hematopoietic multipotent progenitor cell hemoglobin complex) myb<t25127/t25127> ZDB-PUB-100910-45
- nfe2 (nuclear factor, erythroid 2): (thrombocyte decreased amount) nfe2<mi4002/mi4002>; la2Tg (AB/TL) ZDB-PUB-181207-8; (thromboblast decreased amount) nfe2<mi4002/mi4002>; la2Tg (AB/TL) ZDB-PUB-181207-8
- otg: (lymphocyte increased amount) otg<z103/z103>; cz2Tg/cz2Tg (WIK) ZDB-PUB-090616-53; (common lymphoid progenitor increased amount) otg<z103/z103>; cz2Tg/cz2Tg (WIK) ZDB-PUB-090616-53
- pomca (proopiomelanocortin a): (increased amount) pomca<ihb408/ihb408> ZDB-PUB-190627-11; (decreased amount) pomca<ihb408/ihb408> ZDB-PUB-190627-11
- prkdc (protein kinase, DNA-activated, catalytic subunit): (B cell decreased amount) prkdc<fb103/fb103> ZDB-PUB-170908-10
- rad51 (RAD51 recombinase): (nucleate erythrocyte decreased amount) rad51<sa23805/sa23805>; la781Tg ZDB-PUB-170518-5; (nucleate erythrocyte decreased amount) rad51<sa23805/sa23805> ZDB-PUB-170518-5; (decreased size) rad51<sa23805/sa23805> ZDB-PUB-170518-5; 2 more
- rag1 (recombination activating 1): (increased amount) rag1<t26683/t26683> ZDB-PUB-170301-5; (B cell absent) rag1<t26683/t26683> ZDB-PUB-090217-2; (decreased amount) rag1<t26683/t26683> ZDB-PUB-170916-1; 1 more
- rag2 (recombination activating gene 2): (T cell decreased amount) rag2<fb101/fb101> (AB) ZDB-PUB-161105-14; (lymphocyte decreased amount) rag2<fb101/fb101> (AB) ZDB-PUB-140722-20; (mature B cell decreased amount) rag2<fb101/fb101> (AB) ZDB-PUB-161105-14; 3 more
- runx1 (RUNX family transcription factor 1): (T cell increased amount) runx1<hg1/hg1>; hkz016tTg ZDB-PUB-180727-5; (B cell decreased amount) runx1<hg1/hg1>; zf411Tg ZDB-PUB-180727-5; (increased amount) runx1<hg1/hg1> ZDB-PUB-180727-5; 2 more
- srk: (common lymphoid progenitor increased amount) srk<dz101/+>; cz2Tg/cz2Tg (WIK) ZDB-PUB-090616-53; (lymphocyte increased amount) srk<dz101/+>; cz2Tg/cz2Tg (WIK) ZDB-PUB-090616-53; (erythroid lineage cell decreased amount) srk<dz101/+>; cz2Tg/cz2Tg (WIK) ZDB-PUB-090616-53; 2 more
- stat5a (signal transducer and activator of transcription 5a): (increased amount) stat5a<mdu022/mdu022> ZDB-PUB-230331-45; (decreased amount) stat5a<mdu022/mdu022> ZDB-PUB-230331-45; (lymphocyte decreased amount) stat5a<mdu022/mdu022> ZDB-PUB-230331-45
- tert (telomerase reverse transcriptase): (nucleate erythrocyte decreased amount) tert<hu3430/hu3430> (AB) ZDB-PUB-160121-1; (increased amount) tert<hu3430/hu3430> (AB) ZDB-PUB-160121-1; (cell population proliferation decreased occurrence) tert<hu3430/hu3430> (AB) ZDB-PUB-160121-1
- tet2 (tet methylcytosine dioxygenase 2): (myeloid cell dysplastic) tet2<zdf20/+> ZDB-PUB-141217-4; (hematopoietic multipotent progenitor cell increased amount) tet2<zdf20/zdf20> ZDB-PUB-141217-4; (nucleate erythrocyte decreased amount) tet2<zdf20/zdf20> ZDB-PUB-141217-4; 10 more
- thpo (thrombopoietin): (hematopoietic multipotent progenitor cell increased amount) thpo<szy6/szy6>; la2Tg (AB) ZDB-PUB-220528-5; (thrombocyte decreased amount) thpo<szy6/szy6>; la2Tg (AB) ZDB-PUB-220528-5
- ufl1 (UFM1-specific ligase 1): (neutrophil decreased amount) i114Tg + CRISPR1-ufl1 ZDB-PUB-220303-31
- ufm1 (ubiquitin-fold modifier 1): (neutrophil decreased amount) i114Tg + CRISPR1-ufm1 ZDB-PUB-220303-31
- vgll4b (vestigial-like family member 4b): (nucleate erythrocyte increased amount) vgll4b<zf3437/zf3437> ZDB-PUB-190921-4
- wt1b (WT1 transcription factor b): (myeloid cell decreased amount) wt1b<li14/li14> ZDB-PUB-190801-25
- zap70 (zeta chain of T cell receptor associated protein kinase 70): (lymphocyte decreased amount) zap70<y442/y442>; sd2Tg; y1Tg ZDB-PUB-160908-2

Further genes annotated to more specific terms (11):
cyp17a2, cyp21a2, cyp11c1, abcd1, nr5a1a, klf2a, tnnt2a, fn1a, fdx1b, mmp2, nr5a1b
